ERN2 (endoplasmic reticulum to nucleus signaling 2)
Homo sapiens, KEA3, PIPs library

Content: binding partners predicted by PIPs

Interacting proteins (5):
POMT2, KAT2A, P4HB, HMGCR, GTF2B
